Structure: main olfactory bulb internal plexiform layer
Species: Mus musculus
Database: Alliance of Genome Resources curated wild-type expression
Identifier: EMAPA:35610
Parent terms: is a main olfactory bulb layer
Aspect: anatomical structure

Genes expressed here (28):
- Cadps (Ca2+-dependent secretion activator): (TS28, immunohistochemistry) PMID:16506193
- Nfib (nuclear factor I/B): (TS28, immunohistochemistry) PMID:22886731
- Nfia (nuclear factor I/A): (TS28, immunohistochemistry) PMID:22886731
- Trmt1l (tRNA methyltransferase 1 like): (TS28, knock-in reporter) PMID:17198746
- Unc5a (unc-5 netrin receptor A): (TS24, RNA in situ) PMID:23457482
- Scg5 (secretogranin V): (TS28, RNA in situ) PMID:7824189
- Il1rapl2 (interleukin 1 receptor accessory protein-like 2): (TS28, RNA in situ) PMID:11587848
- Rack1 (receptor for activated C kinase 1): (TS26, RNA in situ) PMID:16414032
- Neo1 (neogenin): (TS24, immunohistochemistry) PMID:23457482; (TS28, RNA in situ) PMID:23457482; 1 more
- Unc5c (unc-5 netrin receptor C): (TS24, RNA in situ) PMID:23457482
- Mapt (microtubule-associated protein tau): (TS27, immunohistochemistry) PMID:17131403
- Cpa6 (carboxypeptidase A6): (TS28, RNA in situ) PMID:15950771
- Unc5b (unc-5 netrin receptor B): (TS24, RNA in situ) PMID:23457482
- Ptprd (protein tyrosine phosphatase receptor type D): (TS28, immunohistochemistry) PMID:27026654
- Ppfia3 (protein tyrosine phosphatase, receptor type, f polypeptide (PTPRF), interacting protein (liprin), alpha 3): (TS28, immunohistochemistry) PMID:21618221
- Rgmb (repulsive guidance molecule family member B): (TS24, RNA in situ) PMID:23457482; (TS24, immunohistochemistry) PMID:23457482; 1 more
- Fat3 (FAT atypical cadherin 3): (TS27, immunohistochemistry) PMID:17131403
- Slc6a4 (solute carrier family 6 (neurotransmitter transporter, serotonin), member 4): (TS28, immunohistochemistry) PMID:19625505
- Esr2 (estrogen receptor 2 (beta)): (TS26, immunohistochemistry) PMID:17159139
- Rgma (repulsive guidance molecule family member A): (TS28, RNA in situ) PMID:23457482; (TS24, RNA in situ) PMID:23457482; 1 more
- Epha5 (Eph receptor A5): (TS27, knock-in reporter) PMID:19326470; (TS28, RNA in situ) PMID:19326470; 1 more
- Gfap (glial fibrillary acidic protein): (TS28, immunohistochemistry) PMID:22886731
- Cnp (2',3'-cyclic nucleotide 3' phosphodiesterase): (TS28, immunohistochemistry) PMID:21545793
- Map2 (microtubule-associated protein 2): (TS28, immunohistochemistry) PMID:27026654
- Unc5d (unc-5 netrin receptor D): (TS24, RNA in situ) PMID:23457482
- Cntn2 (contactin 2): (TS28, immunohistochemistry) PMID:8089271
- Plppr5 (phospholipid phosphatase related 5): (TS28, immunohistochemistry) PMID:35496908
- Ptprz1 (protein tyrosine phosphatase receptor type Z, polypeptide 1): (TS24, immunohistochemistry) PMID:10861539
